Set: PMC7862630 F3
Species: Homo sapiens
Database: Enrichr library PFOCR Pathways 2023
Study: PMC7862630
Set type: genes read from a pathway figure of a published paper
Resource: https://pfocr.wikipathways.org/

Genes (13):
BAP1 MYSM1 SMAD4 USP1 USP15 USP16 USP21 USP22 USP26 USP4 USP44 USP7 USP9X
